Organism: Homo sapiens
Source: Harmonizome dataset GO Biological Process Annotations
Set type: biological process
Association: gene-biological process associations from curated gene annotations
Measurement: association by literature curation

Genes (17):
- LGALS16 (galectin 16)
- BAX (BCL2 associated X, apoptosis regulator)
- PDCD1 (programmed cell death 1)
- IDO1 (indoleamine 2,3-dioxygenase 1)
- ZC3H8 (zinc finger CCCH-type containing 8)
- ADAM8 (ADAM metallopeptidase domain 8)
- P2RX7 (purinergic receptor P2X 7)
- TP53 (tumor protein p53)
- SIGLEC1 (sialic acid binding Ig like lectin 1)
- FNIP1 (folliculin interacting protein 1)
- TGFB2 (transforming growth factor beta 2)
- PRELID1 (PRELI domain containing 1)
- NFKBID (NFKB inhibitor delta)
- IL10 (interleukin 10)
- CCL5 (C-C motif chemokine ligand 5)
- WNT5A (Wnt family member 5A)
- PDCD7 (programmed cell death 7)

Gene set: positive regulation of lymphocyte apoptotic process
Any process that activates or increases the frequency, rate or extent of lymphocyte death by apoptotic process. (Gene Ontology, GO_0070230)
Link: http://amigo.geneontology.org/amigo/term/GO:0070230
